Organism: Homo sapiens
Source: Harmonizome dataset DGIdb Drug Targets 2026
Set type: drug
Association: protein-drug associations by data aggregation and curation
Measurement: association by data aggregation

Genes (8):
- PML (PML nuclear body scaffold)
- RARG (retinoic acid receptor gamma)
- TP73 (tumor protein p73)
- RXRB (retinoid X receptor beta)
- RARB (retinoic acid receptor beta)
- RARA (retinoic acid receptor alpha)
- BCL2 (BCL2 apoptosis regulator)
- NFE2L2 (NFE2 like bZIP transcription factor 2)

Set: TAZAROTENE
Link: https://dgidb.org/results?searchType=drug&searchTerms=TAZAROTENE
